# PMC9643577-Table1.XLSX-Down-female-Gene Symbol

Organism: Homo sapiens
Source: Enrichr library Rummagene signatures
Set type: gene sets mined from supplementary tables of open-access papers
Resource: https://rummagene.com/

Labelled down (644):
A1CF AASS ABAT ABCA5 ABCB1 ABCC2 ABCD1 ABCG5 ABCG8 ABHD6 ABRA ACACB ACADL ACADM ACADSB ACAT1 ACOX2 ACSL6 ACSM3 ACVR1C ACY3 ADAMTSL3 ADCY1 ADH1A ADH1B
ADH1C ADHFE1 ADRB1 AGXT2 AKAP7 AKR7A2 AKR7A3 AKR7L ALB ALDH1A1 ALDH3B1 ALDH6A1 ALDOB ALKAL2 ALPG ALPI ALPP AMIGO1 AMT ANGPT1 ANGPTL1 ANO5 ANPEP AOX1 APLP1
APOA4 APOH APOM AQP11 AQP12A AQP12B AQP3 AQP8 ARHGDIG ARHGEF26 ARRB1 AS3MT ASTN2 ATF7IP2 ATP1A2 ATP2A3 AZGP1 B3GALNT2 BACE1 BBIP1 BCL11A BEGAIN BEX1 BEX2 BHLHA15
BNIP3 BRSK2 BTD BTG2 C5 C6 C7 CA4 CACNB2 CADPS CAMK2N2 CAPN13 CAVIN2 CBARP CBS CC2D1A CCDC110 CCDC141 CCDC69 CCKBR CCL25 CCL28 CCND2 CCNG1 CCNT2
CD160 CD36 CDHR3 CDIP1 CEBPA CECR2 CEL CELA2A CELA2B CERS4 CFAP70 CFAP73 CFAP91 CFTR CHAC1 CHGA CHN2 CHRM3 CIDEA CIRBP CITED2 CLK4 CLU CNDP1 CNKSR3
COCH COG8 COL4A3 COL4A6 COMTD1 COQ8A COX19 CPA2 CPA5 CPEB3 CRAT CREB3L3 CRELD2 CSN1S1 CTAGE1 CTAGE15 CTAGE4 CTAGE6 CTAGE8 CTAGE9 CTH CTNND2 CTRC CTRL CTTNBP2
CUZD1 CXCL12 CXXC4 CYB5A CYGB CYP2C18 CYP2C19 CYP2C9 CYP39A1 CYP4V2 CYS1 DAAM2 DCLK2 DDC DENND5B DERL3 DHDH DMD DMPK DNAJB9 DNASE1 DPEP1 DPP10 DPT DTNA
DTX3 DYM ECE2 ECHDC3 ECI2 EDNRB EEF1A1 EEF1A1P5 EGF ELAPOR1 ENPP3 ENPP7 EPB41L4B EPHA1 EPHA8 EPHB3 EPHX1 EPHX2 EPM2A EPOR ERICH4 ERO1B ERP27 ESRRG EXOSC7
F11 F8 FABP2 FAM107A FAM13A FAM149A FAM171A1 FAM3B FBXO22 FCRL3 FCRL5 FGFR1 FGFR3 FGL1 FHL1 FILIP1 FKBP11 FLVCR2 FOXP2 FREM1 FXYD1 FZD3 G6PC1 GAMT GAREM1
GAS2 GATA4 GATC GATM GCAT GCOM1 GDF10 GDPD2 GGT6 GHRL GID4 GIPC2 GJB4 GKAP1 GLS2 GMNN GNA11 GNG7 GNMT GP2 GPAM GPD1 GPHA2 GPM6B GPR155
GPR62 GPT2 GRAMD1C GRB10 GRB14 GREM2 GRIK3 GRPR GSTA1 GSTA2 GSTA3 GSTA5 GSTM1 GSTM2 GSTM5 GUCA2A HAND1 HAPLN4 HEPACAM2 HHLA1 HIF3A HMGCS2 HOMER2 HORMAD2 HS6ST2
HSDL2 HSPB6 IDH2 IDNK IFNLR1 IFRD1 IFT20 IGFBP2 IGFN1 IL22RA1 IMPA2 INHA ITGA7 JADE1 KAT2B KCNAB1 KCNB1 KCNIP4 KCNJ13 KCNJ16 KCNJ5 KCNJ8 KCNK10 KCNK3 KCNN3
KCTD16 KCTD5 KDM8 KHK KIAA1549 KIRREL2 KLB KLF15 KLHL13 KLK1 KLK12 KLK4 KSR1 LARP1B LCT LEFTY1 LGALS2 LIFR LMO3 LPAR3 LRIG1 LRP4 LRRC2 LRRC43 LYRM9
LYVE1 MAB21L2 MALRD1 MAMDC2 MAN1A1 MAN2C1 MAOA MAT1A MCOLN3 MEIOC MEIS1 MEP1A MIA2 MKNK1 MKNK2 MMRN1 MOGAT2 MORN5 MPP7 MPV17L MRO MSRB1 MST1 MST1L MT1X
MT2A MTERF2 MTUS1 MTUS2 MUC15 MUC2 MYCL MYCLP1 MYLIP MYOC MYOT MYRFL MYRIP MYZAP N4BP2 NAA16 NADK2 NCAM1 NEDD4L NEGR1 NEXMIF NFASC NFIA NGB NIBAN1
NIPAL4 NMRK1 NOMO1 NOMO2 NOMO3 NOS1 NPNT NPRL2 NPY1R NR0B2 NR3C2 NR5A2 NRCAM NRG2 NRG4 NRTN NSUN6 NSUN7 NTRK2 NUCB2 OAF OLFM1 P2RX1 P4HB PAIP2B
PAK3 PBLD PBX1 PCDHB4 PCK2 PCMTD1 PCP4 PDCD4 PDE3A PDE5A PDE8B PDIA2 PDK2 PDK4 PDXP PDZK1 PDZK1P1 PEAK1 PEBP1 PEBP4 PELI2 PEX5L PGM5 PHGDH PIDD1
PIPOX PIWIL2 PKD1L2 PKLR PKNOX2 PLA2G12A PLA2G12B PLA2G1B PLAAT5 PLCB1 PLCE1 PLEKHH1 PLIN4 PLIN5 PLPP5 PLXNA2 PM20D1 PNLIPRP1 PNLIPRP2 POLR2M PON3 PPID PPP1R12B PPP1R1A PPP2R2D
PRDM16 PRDX4 PRIMA1 PRKAR2B PRKD2 PRKG2 PRLR PROX1 PRPH PRSS1 PRSS2 PRSS3 PRSS3P2 PSAT1 PSEN2 PSMD6 PTGER4 PTN PTPRN PTPRZ1 PXMP2 PYGM PYM1 RAB11FIP3 RAB26
RAB30 RAB3D RAB4B RADIL RAMP1 RBFOX3 RBM20 RBM47 RBP1 RBPJL RBPMS2 REEP1 REG1A REG1B REG3A REG3G RGMA RGN RGS5 RHOBTB3 RNASE1 RNF125 RNF150 RNF186 RNF212
RORC RYR2 SAMD15 SAT2 SATB1 SCAMP5 SCARA5 SCN4B SDR42E1 SEC11C SEL1L SELENOP SEMA6A SEMA6D SERP1 SERPINI1 SERPINI2 SFRP5 SFTPC SGK1 SGK2 SGSM1 SH3BGR SHC3 SIDT2
SIGLEC10 SIGLEC11 SIGLEC16 SIM1 SLC10A2 SLC13A2 SLC16A10 SLC17A4 SLC1A2 SLC23A1 SLC25A15 SLC25A20 SLC25A34 SLC25A45 SLC26A3 SLC28A1 SLC2A2 SLC30A10 SLC30A2 SLC35G1 SLC37A4 SLC38A3 SLC39A14 SLC39A5 SLC39A8
SLC3A1 SLC41A1 SLC43A1 SLC46A1 SLC4A4 SLC51B SLC52A1 SLC52A2 SLC5A9 SLC6A19 SLC6A4 SLC7A2 SLC7A9 SMLR1 SMPDL3B SMYD1 SOAT2 SOCS7 SORBS2 SOWAHA SOX15 SOX6 SPAG4 SPINK4 SPX
SSR1 SSR4 SSUH2 ST3GAL3 ST6GALNAC4 ST8SIA3 STXBP6 SUCLG1 SULT1A1 SULT1A2 SULT1A3 SULT1A4 SULT2A1 SUPT20H SYBU SYCN SYNPO2 TAC3 TACR2 TCEA3 TENT5C TEX11 TF THRB TLCD4
TLE2 TM7SF2 TMED6 TMEM221 TMEM52 TMEM97 TMPRSS11D TMPRSS15 TNC TNXA TNXB TPST2 TREH TRHDE TRIM50 TRPA1 TRPV6 TSPAN12 TSPAN7 TTC36 TTLL7 TTN TUBAL3 UBALD1 UGT2A3
UGT3A1 UGT3A2 UNC5D UNC93A USP2 USP44 UVSSA VEPH1 VIP WDFY2 WNK2 WNT6 XBP1 XPNPEP2 YBEY YIPF4 ZFP3 ZG16 ZNF503

Study: PMC9643577
